Carney Triad
Homo sapiens, DisGeNET, all sources

UMLS: C1858592
Class: Disease or Syndrome

Score 0.1 to 0.3 (3):
SDHB, SDHC, SDHA

Score below 0.1, mostly text-mined (22):
PDGFRA, KIT, SDHD, SARDH, SORD, SDS, CDKN1B, EPAS1, IFI27, MEN1, PSMD9, SST, PDE8B, AIP, ZNRD2, DCTN6, PDE11A, TMED7, CMAS, TICAM2, TMED7-TICAM2, H3P23
